Organism: Drosophila melanogaster
Source: FlyEnrichr library GO Molecular Function 2018
Set type: genes annotated to a Gene Ontology molecular function

Genes (46):
ctp, CG13930, kl-2, Dic61B, Sdic1, CG32318, cana, Dhc62B, Dnah3, Klp3A, SdicC, CG15701, btv, spn-F, sac, Sdic3, Klp67A, neb, Dhc1, CG9313, Khc, Dnai2, kl-3, CG8407, Sdic4,
Kif19A, Cdlc2, CG13074, cmet, unc-104, Dhc98D, Sdic2, ncd, Dhc16F, Dhc64C, Klp98A, CG10859, Dhc93AB, CG3769, CG1571, Klp61F, Klp10A, sw, CG3339, Dhc36C, Kif3C

Set: ATP-dependent microtubule motor activity (GO:1990939)
